# positive regulation of epidermal cell differentiation (GO:0045606)

Organism: Homo sapiens
Source: miEAA, GO Annotations indirect mature

microRNAs (79):
hsa-miR-1-3p, hsa-miR-4756-5p, hsa-miR-4516, hsa-miR-92a-2-5p, hsa-miR-335-5p, hsa-miR-6515-5p, hsa-miR-744-5p, hsa-miR-6787-5p, hsa-miR-1908-5p, hsa-miR-6849-3p, hsa-miR-766-3p, hsa-miR-5698, hsa-miR-6836-5p, hsa-miR-1321, hsa-miR-1307-3p, hsa-miR-8485, hsa-miR-6774-5p, hsa-miR-34a-5p, hsa-miR-1207-5p, hsa-miR-4665-5p, hsa-miR-3612, hsa-miR-1275, hsa-miR-4472, hsa-miR-663a, hsa-miR-625-5p,
hsa-miR-650, hsa-miR-4763-3p, hsa-miR-328-5p, hsa-miR-562, hsa-miR-596, hsa-miR-5010-5p, hsa-miR-4638-5p, hsa-miR-31-5p, hsa-miR-4293, hsa-miR-6878-5p, hsa-miR-329-3p, hsa-miR-5703, hsa-miR-4634, hsa-miR-4510, hsa-miR-4722-5p, hsa-miR-624-3p, hsa-miR-4688, hsa-miR-6720-5p, hsa-miR-6127, hsa-miR-6797-5p, hsa-miR-7111-5p, hsa-miR-4525, hsa-miR-4515, hsa-miR-3141, hsa-miR-3199,
hsa-miR-942-5p, hsa-miR-362-3p, hsa-miR-103a-3p, hsa-miR-6743-5p, hsa-let-7i-5p, hsa-miR-6766-5p, hsa-miR-4739, hsa-miR-4447, hsa-miR-4779, hsa-miR-6132, hsa-miR-6858-3p, hsa-miR-203a-5p, hsa-miR-6130, hsa-miR-6512-3p, hsa-miR-6756-5p, hsa-miR-4652-5p, hsa-miR-1249-5p, hsa-miR-6721-5p, hsa-miR-3175, hsa-miR-486-3p, hsa-miR-6133, hsa-miR-4723-5p, hsa-miR-6129, hsa-miR-6805-5p, hsa-miR-6870-5p,
hsa-miR-26b-5p, hsa-miR-8052, hsa-miR-3925-3p, hsa-miR-4434
